Relations of Homo sapiens DPP7 in curated interaction databases, through Pathway Commons

DPP7 interacts with ABI1 (IntAct/BioGRID) [PMID 31980649]; AIMP1 (BioGRID) [PMID 35831314]; APP (IntAct) [PMID 30664241]; CEP78 (BioGRID) [PMID 24981860]; CFTR (IntAct) [PMID 35156780]; CSK (IntAct/BioGRID) [PMID 31980649]; CSTB (BioGRID) [PMID 22863883]; DOK2 (IntAct/BioGRID) [PMID 31980649]; FBXO6 (BioGRID) [PMID 22268729]; HCK (IntAct/BioGRID) [PMID 31980649]; MAP2K1 (IntAct/BioGRID) [PMID 31980649]; MAPT (IntAct) [PMID 35063084]; MYCBP (BioGRID) [PMID 22939629]; MYL12B (BioGRID) [PMID 24981860]; OBSL1 (BioGRID) [PMID 31343991]; PIK3R1 (BioGRID) [PMID 35831314]; PLCG1 (BioGRID) [PMID 22863883]; PRKCE (IntAct/BioGRID) [PMID 31980649]; PTDSS1 (BioGRID) [PMID 33961781]; PTPN12 (IntAct/BioGRID) [PMID 31980649]; RAB5A (IntAct/BioGRID) [PMID 31980649]; RASA1 (IntAct/BioGRID) [PMID 31980649]; RIC8A (BioGRID) [PMID 22863883]; RIPPLY3 (BioGRID) [PMID 33961781]; SARNP (BioGRID) [PMID 22863883].
DPP7 interacts with SELENBP1 (BioGRID) [PMID 22939629]; SH2D3C (IntAct/BioGRID) [PMID 31980649]; SH3GL3 (IntAct/BioGRID) [PMID 31980649]; SKIC8 (BioGRID) [PMID 22863883]; SMAD4 (BioGRID) [PMID 31932471]; SNX27 (BioGRID) [PMID 34315543]; SPHK1 (IntAct) [PMID 25216046]; SUMO2 (BioGRID) [PMID 24981860]; TFAP2A (IntAct) [PMID 24835590]; TFAP2C (IntAct) [PMID 24835590]; TRIM24 (IntAct/BioGRID) [PMID 24981860]; TRIM25 (BioGRID) [PMID 29117863]; TRIM33 (BioGRID) [PMID 24981860]; TRIM67 (BioGRID) [PMID 36215168]; VIRMA (BioGRID) [PMID 29507755]; XRN1 (BIND/IntAct/BioGRID/HPRD) [PMID 15231747].